negative regulation of receptor internalization (GO:0002091)
Mus musculus, miEAA, GO Annotations indirect mature

microRNAs (10):
mmu-miR-149-5p, mmu-miR-155-5p, mmu-miR-15a-5p, mmu-miR-26a-5p, mmu-miR-344d-3p, mmu-miR-344e-3p, mmu-miR-369-3p, mmu-miR-374b-5p, mmu-miR-410-3p, mmu-miR-9-5p
